Transcription factor: FOXD3 (forkhead box D3)
Species: Homo sapiens
Database: ChEA3 tissue library, pancreas
Content: genes co-expressed with the factor in samples of this tissue

Co-expressed genes (300):
TBX1, MMP17, RP11-495P10.9, RP11-146E13.5, HOXC13, HMX2, LRFN1, AKT2, NXN, HOXC10, TIMM50, HMX3, SUPT5H, PAF1, MED29, CEND1, NKX2-8, SAMD4B, HOXC11, BARX1, FOXO1B, DDX43, CGAS, SOX10, KCNQ5,
OOEP, VIT, U2AF2, PSMC4, RP11-126O22.1, ESX1, PRAME, FBL, CIMAP1D, VAX1, PRR35, FBXO17, SNX18P7, TBX18, SARS2, B4GALNT1, PXN, CYB5R2, TMEM278, HOXC12, KCTD15, DLX2, H3P4, TPX2, HHIPL2,
CTPS1, CARD18, YAP1, ITPRIP, TRIM28, CDCA5, MAP3K10, RP1-302G2.5, FBXO27, HTR1B, PITX3, DDIAS, SLC35F2, RPS16, HAPLN3, NFKBIB, CNTROB, RUMY2, SLC10A4, RACGAP1, UBE2S, ZNHIT6, INHBB, ARHGAP11A, KCNJ18,
MICB, DRAP1, GRHPR, MRGBP, ACP7, GATA2, RP4-761I2.5, MRPS12, RP11-555K2.1, ATF5, IGHVII-44-2, SAGE1, RP11-71B7.1, ATP8B3, CPS1, MAP3K14, RP11-496I2.5, PPDPFL, SERPINB3, CEP55, RP11-55J15.2, MELK, ZNF780B, ABCC1, RGS20,
ANKRD63, PTPN14, MARK2P11, CTB-14A14.2, POLR1E, CCDC137, DLL3, TRIM6, MCOLN2, FASN, AVPR2, KHSRPP1, EPPK1, SNX18P23, RP11-125H8.1, NETO2, KIF25, UBE2M, SPAG5, NGFR, PLEKHG4, WDR62, THSD4, KIF23, HOXB7,
MED15P8, SLC7A5, RUMY4, FSCN1, RP11-561N12.5, KIF4A, EIF3K, PRC1, RP11-501C14.7, EID2, RBM24, FAT2, PLEKHG2, FAM43A, CABYR, PLK1, CIP2A, LA16C-2F2.5, FOXK2, RUMY1, GNA12, GAREM2, IL31RA, FHL2, RRM2,
SH2D5, ZIC2, IGHV7-40, PAX2, ELOVL2, AC008427.2, DYRK1B, CALML3, MYBL1, RP11-555K2.2, BUB1B, BIRC5, NRIP3, SUSD5, MGAT5B, CCNP, FZD9, RP11-126O22.11, ADORA2B, MFGE8, CDC25B, ASXL1, CENPO, RP11-126O22.10, IRX4,
PABIR2, KCNH4, RP11-126O22.2, HSF2BP, ANLN, OVOL3, MCM2, LRRC46, EIF4G1, SATB2, HERC4, DLX4, EMD, EIF3B, WNT3A, RPS6P8, TYMS, AC009477.7, RP11-145E5.5, AFAP1L2, C1QTNF12, RP11-126O22.9, PPRC1, RRS1, CDCA8,
WDR76, RP11-126O22.8, CDC20, SP9, ZNF878, ZIC5, CENPI, NF2, DNAAF5, FAM43B, NOC2L, GINS1, CD109, BUB1, SIRT2, ESPL1, SGO2, HJURP, DPY19L2P1, POLA2, PPP1R14A, DHX37, SMIM45, UBASH3B, CRIP1,
SLC25A22, TNNT1, PUS1, EPDR1, ALX1, ALYREF, KIFC1, KIF11, AKT1S1, TWNK, YIF1B, KNL1, SHC1, NCAPH, STC2, RNF182, ENTREP3, KIF2C, CDCA4, HASPIN, RNH1, RP11-250H24.2, E2F1, MYBBP1A, SRM,
TEDC2, FANCI, ISOC2, HOXC6, RYR1, TP53TG3B, DLK2, DPY19L2P5, ECT2, ARHGAP29, SEPTIN9, MT1L, NFIX, PHLDA2, CYP26C1, AC013461.1, KCTD5, ERCC6L, AKAP12, MRPL12, NRARP, HSPBP1, CRIM1, SLFNL1, BNIP3P11,
TSPAN4, DEPDC1, NEMP1, CDAN1, CENPA, GPIHBP1, RP11-126O22.7, TACC3, SLC16A3, CBL, ACOT12, PRRT4, SBK3, GAS2L3, EPB41L2, CBX3, ALX4, GTSE1, LA16C-60H5.7, ECH1, ZNF787, SMAD3, BRME1, KIF22, KREMEN2
